Organism: Mus musculus
Source: Alliance of Genome Resources disease annotations
Evidence codes: IEA electronic annotation; TAS traceable author statement

Associated genes (2):
- Hamp2 (hepcidin antimicrobial peptide 2): implicated via orthology, IEA based on HAMP (Hsa)
- Hamp (hepcidin antimicrobial peptide): implicated, TAS (Hamp<tm1Svl>) PMID:16574947 | implicated via orthology, IEA based on HAMP (Hsa)

Disease: hemochromatosis type 2B
A hemochromatosis type 2 that has material basis in homozygous mutation in the HAMP gene on chromosome 19q13.
Identifier: DOID:0111032
Synonyms: HAMP-RELATED CONDITION; HFE2B
Parent terms: is a hemochromatosis type 2
